# spastic quadriplegic cerebral palsy

Organism: Rattus norvegicus
Source: Alliance of Genome Resources disease annotations
Evidence codes: IEA electronic annotation

A spastic cerebral palsy that is characterized by non-progressive, variable spastic quadriparesis in multiple members of a family, in the absence of additional factors complicating pregnancy or birth, affecting all four limbs, and with difficulty with walking and talking.

Associated genes (2):
- Hpdl (4-hydroxyphenylpyruvate dioxygenase-like): implicated via orthology, IEA based on HPDL (Hsa)
- Wdr45b (WD repeat domain 45B): implicated via orthology, IEA based on WDR45B (Hsa)

Further genes annotated to more specific terms (10):
Add1, Ap4b1, Ap4s1, Add3, Ap4e1, Kank1, Sec31b, Add2, Ap4m1, Sec31a

Identifier: DOID:10970
Synonyms: inherited congenital spastic quadriplegia; inherited congenital spastic tetraplegia; quadriplegic infantile cerebral palsy; spastic quadriplegia; tetraplegic infantile cerebral palsy
Parent terms: is a spastic cerebral palsy
Child terms with annotated genes: Halperin-Birk syndrome (2); spastic quadriplegic cerebral palsy 2 (1); spastic quadriplegic cerebral palsy 3 (3); hereditary spastic paraplegia 47 (1); hereditary spastic paraplegia 50 (1); hereditary spastic paraplegia 51 (1); hereditary spastic paraplegia 52 (1)
